Organism: Homo sapiens
Source: Harmonizome dataset DISEASES Text-mining Gene-Disease Association Evidence Scores
Set type: disease
Association: gene-disease associations from automated text-mining of biomedical literature
Measurement: association by text-mining

Genes (74):
- CD79A (CD79a molecule)
- TGM2 (transglutaminase 2)
- TGM3 (transglutaminase 3)
- CGREF1 (cell growth regulator with EF-hand domain 1)
- TPSB2 (tryptase beta 2)
- DSG3 (desmoglein 3)
- FRMD4B (FERM domain containing 4B)
- HLA-DRB1 (major histocompatibility complex, class II, DR beta 1)
- COL17A1 (collagen type XVII alpha 1 chain)
- COL7A1 (collagen type VII alpha 1 chain)
- DSG1 (desmoglein 1)
- TPSAB1 (tryptase alpha/beta 1)
- TGM6 (transglutaminase 6)
- HLA-DPB1 (major histocompatibility complex, class II, DP beta 1)
- BCKDHB (branched chain keto acid dehydrogenase E1 subunit beta)
- BASP1 (brain abundant membrane attached signal protein 1)
- DHX15 (DEAH-box helicase 15)
- HLA-C (major histocompatibility complex, class I, C)
- HAND2 (heart and neural crest derivatives expressed 2)
- DGAT2L6 (diacylglycerol O-acyltransferase 2 like 6)
- HLA-DQA1 (major histocompatibility complex, class II, DQ alpha 1)
- HSD11B1 (hydroxysteroid 11-beta dehydrogenase 1)
- PA2G4 (proliferation-associated 2G4)
- IL4I1 (interleukin 4 induced 1)
- ADAM19 (ADAM metallopeptidase domain 19)
- LAMA5 (laminin subunit alpha 5)
- PPP2R1B (protein phosphatase 2 scaffold subunit Abeta)
- TRAF5 (TNF receptor associated factor 5)
- MYO9B (myosin IXB)
- LCT (lactase)
- DSC1 (desmocollin 1)
- HLA-DQB3 (major histocompatibility complex, class II, DQ beta 3)
- FSTL1 (follistatin like 1)
- CMA1 (chymase 1)
- TRAC (T cell receptor alpha constant)
- CBLIF (cobalamin binding intrinsic factor)
- CDSN (corneodesmosin)
- CMKLR1 (chemerin chemokine-like receptor 1)
- HECA (HECA ribonucleoprotein granule regulator)
- FUT2 (fucosyltransferase 2 (H blood group))
- PEG3 (paternally expressed 3)
- MMP10 (matrix metallopeptidase 10)
- FN1 (fibronectin 1)
- PTGFR (prostaglandin F receptor)
- IFI16 (interferon gamma inducible protein 16)
- HLA-DQB1 (major histocompatibility complex, class II, DQ beta 1)
- CFP (complement factor properdin)
- PLAU (plasminogen activator, urokinase)
- GAST (gastrin)
- HLA-A (major histocompatibility complex, class I, A)
- MMP7 (matrix metallopeptidase 7)
- GNG8 (G protein subunit gamma 8)
- C4A (complement C4A (Chido/Rodgers blood group))
- PLEC (plectin)
- CD8A (CD8 subunit alpha)
- MMP12 (matrix metallopeptidase 12)
- CD4 (CD4 molecule)
- MPO (myeloperoxidase)
- HYLS1 (HYLS1 centriolar and ciliogenesis associated)
- LAG3 (lymphocyte activating 3)
- SH3BP5 (SH3 domain binding protein 5)
- LPP (LIM domain containing preferred translocation partner in lipoma)
- CXCL8 (C-X-C motif chemokine ligand 8)
- ADAM9 (ADAM metallopeptidase domain 9)
- ALPI (alkaline phosphatase, intestinal)
- PRODH (proline dehydrogenase 1)
- MMP3 (matrix metallopeptidase 3)
- GPHA2 (glycoprotein hormone subunit alpha 2)
- SIX1 (SIX homeobox 1)
- GLS2 (glutaminase 2)
- PTH (parathyroid hormone)
- PRTN3 (proteinase 3)
- HLA-B (major histocompatibility complex, class I, B)
- ALB (albumin)

Gene list: dermatitis herpetiformis
